Organism: Rattus norvegicus
Source: Gene Ontology annotations
Aspect: molecular function
Evidence codes: IDA direct assay

Genes annotated directly (1):
- C5 (complement C5): enables, IDA PMID:10410979; IDA PMID:7987212

Further genes annotated to more specific terms (1):
C3

GO term: C5a anaphylatoxin chemotactic receptor binding
Binding to a C5a anaphylatoxin chemotactic receptor.
Identifier: GO:0031714
Parent terms: is a G protein-coupled receptor binding
Child terms with annotated genes: C5L2 anaphylatoxin chemotactic receptor binding (1)
